Organism: Drosophila melanogaster
Source: Gene Ontology annotations
Aspect: molecular function
Evidence codes: ISS sequence or structural similarity

Genes annotated directly (1):
- CG15385 (uncharacterized protein): enables, ISS

GO term: lysophosphatidic acid phosphatase activity
Catalysis of the reaction: lysophosphatidic acid + H2O = phosphate + monoacylglycerol.
Identifier: GO:0052642
Synonyms: 1-acyl-sn-glycerol 3-phosphatase activity; 2-lysophosphatidate phosphatase activity; LPA phosphatase activity; lysophosphatidate phosphatase activity
Parent terms: is a phosphatase activity
